Organism: Homo sapiens
Source: Harmonizome dataset DisGeNET Gene-Disease Associations
Set type: disease
Association: gene-disease associations curated from genetic association studies
Measurement: genetic association by data aggregation from genome-wide association and other genetic association studies

Genes (11):
- AKT1 (AKT serine/threonine kinase 1)
- APC (APC regulator of Wnt signaling pathway)
- CASP10 (caspase 10)
- FAS (Fas cell surface death receptor)
- FASLG (Fas ligand)
- PIK3CA (phosphatidylinositol-4,5-bisphosphate 3-kinase catalytic subunit alpha)
- PRKAR1A (protein kinase cAMP-dependent type I regulatory subunit alpha)
- PRKCD (protein kinase C delta)
- PRLR (prolactin receptor)
- PTEN (phosphatase and tensin homolog)
- RASGRP1 (RAS guanyl releasing protein 1)

Gene set: Fibroadenoma Of Breast
Link: https://www.disgenet.org/browser/0/1/0/C0178421
